Organism: Mus musculus
Source: Mouse Genome Informatics, Mammalian Phenotype annotations of single-gene genotypes

Genes whose perturbation gives this phenotype (12):
- Uncx (UNC homeobox): Uncx<tm1Akis>/Uncx<tm1Akis> PMID:10804169
- Ccp110 (centriolar coiled coil protein 110): Ccp110<tm1.2Asw>/Ccp110<tm1.2Asw> PMID:26965371
- Atr (ataxia telangiectasia and Rad3 related): Atr<tm1Ofc>/Atr<tm1Ofc> PMID:19620979
- Pthlh (parathyroid hormone-like peptide): Pthlh<tm1Hmk>/Pthlh<tm1Hmk> PMID:15162506
- Acan (aggrecan): Acan<cmd>/Acan<cmd> PMID:2682579; Acan<cmd-Bc>/Acan<cmd-Bc>
- Ripply2 (ripply transcriptional repressor 2): Ripply2<tm1Asas>/Ripply2<tm1Asas> PMID:17531978
- Fgfrl1 (fibroblast growth factor receptor-like 1): Fgfrl1<tm1.1Ptew>/Fgfrl1<tm1.1Ptew> PMID:19383940
- Ccn2 (cellular communication network factor 2): Ccn2<tm1Kml>/Ccn2<tm1Kml> PMID:12736220
- Fgfr3 (fibroblast growth factor receptor 3): Fgfr3<tm1Dor>/Fgfr3<tm1Dor> PMID:8630492
- Fgf18 (fibroblast growth factor 18): Fgf18<tm1Sjt>/Fgf18<tm1Sjt> PMID:11937494; Fgf18<tm1Dor>/Fgf18<tm1Dor> PMID:11937493
- Itpk1 (inositol 1,3,4-triphosphate 5/6 kinase): Itpk1<Gt(DTM066)Byg>/Itpk1<Gt(DTM066)Byg> PMID:19482943
- Cisd2 (CDGSH iron sulfur domain 2): Cisd2<tm1Tfts>/Cisd2<tm1Tfts> PMID:19451219

Phenotype: small thoracic cavity
reduced size of the cavity in the vertebrate body enclosed by the ribcage between the diaphragm and the neck, and contains the lungs, heart, thoracic aorta, pulmonary artery and its branches, thymus gland, and the respiratory airway
Identifier: MP:0004734
Synonyms: decreased thoracic cavity size; reduced thoracic cavity size
Parent terms: is a abnormal thoracic cavity morphology
